Structure: whole organism (part 21 of 26)
Species: Danio rerio
Database: Alliance of Genome Resources curated wild-type expression
Description: Anatomical structure that is an individual member of Danio rerio.
Identifier: ZFA:0001094
Synonyms: multi-cellular organism
Parent terms: is a anatomical structure
Child terms with annotated genes: male organism (1486); female organism (1711); compound organ (8916); embryonic structure (3546); organism subdivision (6641); anatomical system (9646); portion of organism substance (351); cell (3033)
Aspect: zebrafish anatomy
Further genes annotated only to more specific terms: 4514

Genes expressed here, continued:
- card19 (caspase recruitment domain family, member 19): (Larval:Day 5, RNA-seq) PMID:40649845
- blvrb: (Hatching:Long-pec, RT-PCR) PMID:27671773; (Larval:Protruding-mouth, RT-PCR) PMID:27671773; 7 more
- cyp3c3: (Blastula:128-cell, RT-PCR) PMID:25073111; (Segmentation:26+ somites, RT-PCR) PMID:25073111; 29 more
- actn4: (Blastula:256-cell, RT-PCR) PMID:22253474; (Segmentation:26+ somites, RT-PCR) PMID:22253474; 48 more
- im:7154008: (Cleavage:64-cell, RNA in situ); (Segmentation:26+ somites, RNA in situ); 32 more
- ccdc149b (coiled-coil domain containing 149b): (Pharyngula:Prim-25, RNA in situ); (Gastrula:75%-epiboly, RNA in situ); 32 more
- zgc:113336: (Zygote:1-cell, RNA in situ); (Gastrula:Germ-ring, RNA in situ); 32 more
- nppb: (Larval:Day 4, RT-PCR) PMID:24353062; (Larval:Day 4, RT-PCR) PMID:29035434; 11 more
- il21: (Gastrula:Shield, RT-PCR) PMID:27856326; (Cleavage:16-cell, RT-PCR) PMID:27856326; 35 more
- phka1b: (Segmentation:5-9 somites, RNA in situ) PMID:31094706; (Segmentation:1-4 somites, RNA in situ) PMID:31094706
- kdm5c: (Segmentation:5-9 somites, RNA in situ) PMID:17320160; (Segmentation:5-9 somites, RNA in situ); 34 more
- specc1la: (Blastula:128-cell, RNA in situ); (Blastula:Oblong, RNA in situ); 49 more
- clip1a: (Blastula:30%-epiboly, RT-PCR) PMID:23955365; (Gastrula:Shield, RT-PCR) PMID:23955365; 6 more
- dnm1a: (Larval:Days 7-13, RT-PCR) PMID:34083748; (Larval:Day 4, RT-PCR) PMID:34083748; 14 more
- tinagl1: (Pharyngula:Prim-5, RT-PCR) PMID:21085487; (Pharyngula:Prim-5, RT-PCR) PMID:27243669; 7 more
- chrna4b: (Gastrula:Shield, RT-PCR) PMID:19301390; (Larval:Days 7-13, RT-PCR) PMID:19301390; 10 more
- rpl38: (Cleavage:64-cell, RNA in situ); (Cleavage:4-cell, RNA in situ); 33 more
- syne3: (Gastrula:75%-epiboly, western) PMID:21303928; (Pharyngula:Prim-5, RNA in situ) PMID:21303928; 2 more
- si:ch211-71m22.1: (Segmentation:26+ somites, RT-PCR) PMID:25139857
- il6r (interleukin 6 receptor): (Larval:Day 4, RT-PCR) PMID:22107841; (Hatching:Long-pec, RT-PCR) PMID:22107841; 10 more
- sycp3: (Larval:Days 7-13, RT-PCR) PMID:39587668; (Pharyngula:Prim-15, RNA-seq) PMID:39587668; 1 more
- mov10b.1: (Larval:Protruding-mouth, RT-PCR) PMID:35886872; (Segmentation:26+ somites, RT-PCR) PMID:35886872; 10 more
- ltv1: (Gastrula:50%-epiboly, RNA in situ); (Gastrula:50%-epiboly, RNA in situ) PMID:34692673; 7 more
- nlrp3: (Larval:Protruding-mouth, RT-PCR) PMID:31852739; (Larval:Day 4, RT-PCR) PMID:31852739; 3 more
- aqp4: (Larval:Protruding-mouth, RT-PCR) PMID:26287615
- wnt4: (Blastula:Sphere, RT-PCR) PMID:20463883; (Blastula:Sphere, RT-PCR) PMID:21911385; 26 more
- mmgt1: (Blastula:Oblong, RNA in situ); (Segmentation:26+ somites, RNA in situ); 32 more
- unc45a: (Segmentation:5-9 somites, RNA in situ); (Blastula:1k-cell, RNA in situ); 34 more
- timcc: (Gastrula:90%-epiboly, RNA in situ); (Gastrula:Germ-ring, RNA in situ); 8 more
- wnt7ba: (Blastula:30%-epiboly, RT-PCR) PMID:21911385; (Gastrula:Shield, RT-PCR) PMID:21911385; 4 more
- kank3: (Blastula:Dome, RT-PCR) PMID:22387208; (Segmentation:14-19 somites, RT-PCR) PMID:22387208; 8 more
- appl2: (Pharyngula:Prim-5, RNA in situ) PMID:18455989; (Pharyngula:Prim-15, RNA in situ) PMID:18455989; 13 more
- mastl: (Segmentation:14-19 somites, RNA in situ) PMID:38533088; (Pharyngula:Prim-25, RNA in situ); 9 more
- cfp: (Cleavage:8-cell, RT-PCR) PMID:23416932; (Larval:Day 5, RT-PCR) PMID:23416932; 40 more
- cdk9: (Larval:Protruding-mouth, immunohistochemistry) PMID:27715402; (Segmentation:26+ somites, RNA in situ); 33 more
- and4: (Larval:Protruding-mouth, RNA-seq) PMID:33105605
- msrb2: (Gastrula:90%-epiboly, RNA in situ); (Cleavage:2-cell, RNA in situ); 32 more
- acvr1l: (Segmentation:26+ somites, RT-PCR) PMID:15977175; (Larval:Day 4, RT-PCR) PMID:15977175; 34 more
- noto: (Blastula:Sphere, RNA in situ) PMID:23922899; (Gastrula:50%-epiboly, RT-PCR) PMID:20044811; 14 more
- zgc:101765: (Gastrula:Germ-ring, RNA in situ); (Segmentation:26+ somites, RNA in situ); 32 more
- e2f7: (Segmentation:10-13 somites, RNA in situ) PMID:22903062; (Pharyngula:Prim-15, RNA in situ) PMID:22903062; 1 more
- gphna: (Larval:Day 5, RT-PCR) PMID:20843816; (Hatching:Long-pec, RT-PCR) PMID:20843816; 2 more
- col7a1l: (Larval:Protruding-mouth, RT-PCR) PMID:21191402; (Larval:Day 5, RT-PCR) PMID:21191402; 8 more
- yap1: (Zygote:1-cell, RNA in situ) PMID:42207799; (Blastula:128-cell, RNA in situ) PMID:19393221; 26 more
- abcc6a: (Blastula:Sphere, RT-PCR) PMID:20596085; (Gastrula:75%-epiboly, RNA in situ) PMID:33383974; 44 more
- ccdc47: (Cleavage:16-cell, RNA in situ); (Gastrula:75%-epiboly, RNA in situ); 32 more
- col17a1a: (Hatching:Pec-fin, RT-PCR) PMID:20670682; (Larval:Days 7-13, RT-PCR) PMID:20670682; 6 more
- tnnt3b: (Pharyngula:Prim-5, RT-PCR) PMID:22884798
- mnat1: (Gastrula:90%-epiboly, RNA in situ); (Blastula:256-cell, RNA in situ); 32 more
- atpsckmt: (Gastrula:Bud, RNA in situ); (Gastrula:Shield, RNA in situ); 32 more
- fbxl18: (Segmentation:14-19 somites, RNA in situ); (Gastrula:50%-epiboly, RNA in situ); 32 more
- hnf1a: (Pharyngula:Prim-5, RT-PCR) PMID:26963759; (Gastrula:Shield, RNA in situ); 45 more
- efr3ba: (Cleavage:4-cell, RNA in situ); (Pharyngula:Prim-25, RNA in situ); 32 more
- lum: (Larval:Days 7-13, RT-PCR) PMID:37256609; (Larval:Protruding-mouth, western) PMID:20551313
- stat1a: (Larval:Day 4, RT-PCR) PMID:21914475; (Larval:Day 4, RT-PCR) PMID:29453195; 42 more
- prdx5: (Segmentation:5-9 somites, RNA in situ); (Segmentation:1-4 somites, RNA in situ); 1 more
- mt-nd5: (Adult, western) PMID:30916346; (Pharyngula:Prim-5, expression assay) PMID:29486245
- agbl4: (Pharyngula:Prim-5, RT-PCR) PMID:24022483; (Blastula:256-cell, RT-PCR) PMID:24022483; 31 more
- vps51: (Larval:Day 5, expression assay) PMID:16581006; (Pharyngula:Prim-5, expression assay) PMID:16581006; 12 more
- bbs1: (Pharyngula:Prim-5, RT-PCR) PMID:24069149
- mir206-1: (Pharyngula:Prim-5, northern) PMID:17676975; (Pharyngula:Prim-5, northern) PMID:15774722; 6 more
- plce1: (Cleavage:2-cell, RT-PCR) PMID:19332147; (Blastula:High, RT-PCR) PMID:19332147; 15 more
- tmem37: (Blastula:Oblong, RNA in situ); (Cleavage:32-cell, RNA in situ); 32 more
- bdh2: (Pharyngula:Prim-5, RNA in situ) PMID:20550936
- tsc2: (Blastula:30%-epiboly, RNA in situ) PMID:20959633; (Cleavage:64-cell, RNA in situ) PMID:20959633; 21 more
- cngb1a (cyclic nucleotide gated channel subunit beta 1a): (Larval:Protruding-mouth, RT-PCR) PMID:40429749
- tmem150ab: (Blastula:128-cell, RT-PCR) PMID:17490614; (Blastula:Sphere, RT-PCR) PMID:17490614
- gpr19: (Hatching:Long-pec, RT-PCR) PMID:27716579; (Larval:Day 6, RT-PCR) PMID:27716579; 1 more
- slc12a10.2: (Juvenile:Days 30-44, RT-PCR) PMID:19279294; (Larval:Protruding-mouth, RT-PCR) PMID:19279294; 20 more
- hormad1: (Blastula:Sphere, RNA in situ); (Hatching:Long-pec, RNA in situ); 32 more
- mir142a: (Pharyngula:Prim-25, RT-PCR) PMID:24165894; (Cleavage:32-cell, RT-PCR) PMID:24165894; 37 more
- ctps1a: (Gastrula:75%-epiboly, mass spec) PMID:16412219; (Larval:Days 7-13, RT-PCR) PMID:34129847
- dhrs12la: (Larval:Day 6, RT-PCR) PMID:31702067; (Larval:Day 4, western) PMID:31702067; 9 more
- napab: (Gastrula:Shield, RNA in situ) PMID:23725763; (Adult, RT-PCR) PMID:16882884; 2 more
- usp33: (Gastrula:75%-epiboly, RNA in situ); (Hatching:Pec-fin, RNA in situ); 32 more
- mief1: (Pharyngula:High-pec, RNA in situ); (Segmentation:20-25 somites, RNA in situ); 32 more
- chchd3a: (Segmentation:5-9 somites, RNA in situ) PMID:31094706; (Segmentation:1-4 somites, RNA in situ) PMID:31094706
- miga2 (mitoguardin 2): (Segmentation:14-19 somites, RNA in situ); (Hatching:Long-pec, RNA in situ); 32 more
- plxna1b: (Hatching:Long-pec, RT-PCR) PMID:27452696
- penka: (Hatching:Long-pec, RNA in situ) PMID:23348513; (Pharyngula:Prim-5, RNA in situ) PMID:23348513
- mt-tq: (Pharyngula:Prim-5, expression assay) PMID:29486245; (Adult, northern) PMID:30137487
- sema3h: (Gastrula:50%-epiboly, RNA in situ); (Blastula:Oblong, RNA in situ); 32 more
- msh2: (Zygote:1-cell, RT-PCR) PMID:30791195; (Blastula:Sphere, RT-PCR) PMID:30791195; 6 more
- apaf1: (Pharyngula:Prim-5, RT-PCR) PMID:35563172; (Larval:Protruding-mouth, RT-PCR) PMID:23261506; 2 more
- atp2b2 (ATPase plasma membrane Ca2+ transporting 2): (Cleavage:4-cell, RT-PCR) PMID:23029160; (Segmentation:14-19 somites, RT-PCR) PMID:23029160; 38 more
- shank3b: (Segmentation:20-25 somites, RT-PCR) PMID:25882707; (Larval:Day 4, RT-PCR) PMID:27562614; 45 more
- adcy5: (Pharyngula:Prim-5, RT-PCR) PMID:26963759; (Larval:Protruding-mouth, RT-PCR) PMID:26963759; 2 more
- gli2b: (Gastrula:Shield, RNA in situ) PMID:15614761; (Blastula:1k-cell, RNA in situ) PMID:15614761
- cdk21: (Pharyngula:Prim-5, RT-PCR) PMID:30763280; (Larval:Days 7-13, RT-PCR) PMID:30763280; 2 more
- mib1: (Blastula:High, RNA in situ); (Blastula:Dome, RNA in situ); 47 more
- dcaf1: (Gastrula:Shield, immunohistochemistry) PMID:31291647
- gnb3a: (Larval:Days 7-13, RT-PCR) PMID:28378834
- dkc1: (Segmentation:1-4 somites, RNA in situ) PMID:32554502; (Blastula:Sphere, RNA in situ) PMID:32554502; 3 more
- gpr137c (G protein-coupled receptor 137c): (Gastrula:75%-epiboly, RNA in situ); (Pharyngula:Prim-5, RNA in situ); 32 more
- tmem161b: (Pharyngula:Prim-25, RNA in situ); (Pharyngula:Prim-15, RNA in situ); 1 more
- nr2c1: (Gastrula:Shield, RNA in situ); (Segmentation:26+ somites, RNA in situ); 15 more
- gpx1b: (Larval:Day 5, RT-PCR) PMID:34111665; (Larval:Day 5, RT-PCR) PMID:22949501; 2 more
- lrrc51: (Larval:Day 5, RT-PCR) PMID:28534737; (Segmentation:26+ somites, RT-PCR) PMID:25139857
- gbp3 (guanylate binding protein 3): (Pharyngula:Prim-5, RT-PCR) PMID:19779068
- cldn2: (Gastrula:90%-epiboly, RNA in situ); (Cleavage:8-cell, RNA in situ); 35 more
- pglyrp2 (peptidoglycan recognition protein 2): (Pharyngula:Prim-25, RT-PCR) PMID:17296228; (Pharyngula:Prim-5, western) PMID:17892854; 16 more
- spred1: (Larval:Protruding-mouth, RT-PCR) PMID:18694566
- socs3a: (Larval:Day 6, RT-PCR) PMID:35269817; (Larval:Days 7-13, RT-PCR) PMID:36202338; 12 more
- slc51a: (Blastula:Sphere, RNA in situ); (Blastula:512-cell, RNA in situ); 32 more
- srsf7a: (Cleavage:2-cell, RNA in situ); (Gastrula:75%-epiboly, RNA in situ); 32 more
- cipca: (Larval:Day 6, RT-PCR) PMID:34769181
- malat1: (Segmentation:5-9 somites, RNA in situ) PMID:30248354; (Hatching:Long-pec, RT-PCR) PMID:30248354; 10 more
- trmt2b: (Cleavage:8-cell, RNA in situ); (Pharyngula:High-pec, RNA in situ); 32 more
- csf3b: (Gastrula:Shield, RT-PCR) PMID:24128862; (Hatching:Long-pec, RT-PCR) PMID:24128862; 4 more
- mkrn2: (Blastula:High, RT-PCR) PMID:21172006; (Cleavage:32-cell, RNA in situ); 66 more
- zgc:114188: (Pharyngula:Prim-25, RNA in situ); (Pharyngula:Prim-15, RNA in situ); 32 more
- ap1g2 (adaptor related protein complex 1 subunit gamma 2): (Gastrula:50%-epiboly, RNA in situ) PMID:28372831
- nots: (Gastrula:Germ-ring, RNA in situ); (Gastrula:Bud, RNA in situ); 33 more
- map3k20b: (Larval:Protruding-mouth, RT-PCR) PMID:38060659
- pdrg1: (Hatching:Long-pec, RNA in situ); (Zygote:1-cell, RNA in situ); 32 more
- scn12aa: (Segmentation:5-9 somites, RT-PCR) PMID:20339120; (Segmentation:1-4 somites, RT-PCR) PMID:20339120; 22 more
- ptk7a: (Cleavage:8-cell, expression assay) PMID:23234507; (Blastula:Dome, expression assay) PMID:23234507; 33 more
- kdm1a: (Segmentation:14-19 somites, RT-PCR) PMID:25337119; (Cleavage:32-cell, RT-PCR) PMID:25337119; 41 more
- dhrs12: (Larval:Day 4, RT-PCR) PMID:26538655
- dtnbp1b: (Adult, RT-PCR) PMID:23639161
- nog2 (noggin 2): (Pharyngula:Prim-5, RT-PCR) PMID:19129173
- mib2: (Blastula:1k-cell, RT-PCR) PMID:17331493; (Blastula:512-cell, RT-PCR) PMID:17331493; 24 more
- sel1l: (Larval:Day 5, RT-PCR) PMID:29215726; (Segmentation:1-4 somites, RNA in situ); 25 more
- thsd7aa: (Segmentation:1-4 somites, RT-PCR) PMID:21520329; (Segmentation:10-13 somites, RT-PCR) PMID:21520329; 8 more
- zgc:113019: (Pharyngula:High-pec, RNA in situ); (Segmentation:5-9 somites, RNA in situ); 32 more
- sb:eu476 (sb:eu476): (Blastula:Oblong, RNA in situ); (Gastrula:Shield, RNA in situ); 32 more
- trim44: (Pharyngula:Prim-15, RNA in situ); (Blastula:High, RNA in situ); 32 more
- npepps: (Cleavage:4-cell, RNA in situ); (Blastula:512-cell, RNA in situ); 32 more
- ache: (Adult, RT-PCR) PMID:17888594; (Adult, RT-PCR) PMID:16806813; 35 more
- myhz2: (Pharyngula:Prim-25, RNA in situ); (Pharyngula:Prim-5, RT-PCR) PMID:29078404; 15 more
- pa2g4a: (Gastrula:75%-epiboly, mass spec) PMID:16412219
- nr0b1: (Gastrula:75%-epiboly, RNA in situ); (Segmentation:14-19 somites, RNA in situ); 15 more
- crppa: (Cleavage:2-cell, RT-PCR) PMID:22522421; (Segmentation:14-19 somites, RNA in situ); 40 more
- map2k4b: (Segmentation:5-9 somites, RT-PCR) PMID:20564202; (Blastula:30%-epiboly, RT-PCR) PMID:20564202; 6 more
- hsbp1b (heat shock factor binding protein 1b): (Gastrula:Shield, RNA in situ) PMID:24380799; (Cleavage:8-cell, RNA in situ) PMID:24380799; 9 more
- rs1b: (Zygote:1-cell, RNA in situ); (Pharyngula:Prim-5, RNA in situ); 32 more
- gcc1: (Cleavage:4-cell, RNA in situ); (Cleavage:2-cell, RNA in situ); 36 more
- mt-tm: (Pharyngula:Prim-5, expression assay) PMID:29486245; (Adult, northern) PMID:30137487
- mcrs1: (Segmentation:10-13 somites, RNA in situ) PMID:27263857
- zgc:65873: (Cleavage:4-cell, RNA in situ); (Gastrula:Germ-ring, RNA in situ); 32 more
- fgf7: (Pharyngula:Prim-15, RNA in situ) PMID:36841347; (Segmentation:26+ somites, RNA in situ) PMID:36841347; 2 more
- rbm47: (Pharyngula:Prim-5, RNA in situ) PMID:24038582; (Blastula:1k-cell, RNA in situ) PMID:24038582; 2 more
- cenpw: (Blastula:1k-cell, RT-PCR) PMID:21838932; (Blastula:512-cell, RT-PCR) PMID:21838932; 33 more
- psmb6: (Hatching:Long-pec, RNA in situ); (Blastula:30%-epiboly, RNA in situ); 32 more
- prune2: (Pharyngula:Prim-25, RT-PCR) PMID:28300657; (Cleavage:64-cell, RNA in situ) PMID:28300657; 9 more
- casp21: (Larval:Protruding-mouth, RT-PCR) PMID:29791492; (Hatching:Long-pec, RT-PCR) PMID:29791492; 4 more
- sb:eu528: (Gastrula:75%-epiboly, RNA in situ); (Blastula:128-cell, RNA in situ); 32 more
- ncor2: (Blastula:Sphere, RT-PCR) PMID:27756201; (Pharyngula:High-pec, RNA in situ); 47 more
- fdps: (Larval:Day 4, RT-PCR) PMID:26538655
- gata3: (Juvenile:Days 30-44, RT-PCR) PMID:28365195; (Blastula:Dome, RNA-seq) PMID:33234718; 7 more
- fmnl2b: (Cleavage:32-cell, RT-PCR) PMID:23072729; (Blastula:Dome, RT-PCR) PMID:23072729; 34 more
- zfyve26: (Gastrula:Shield, RT-PCR) PMID:24967841; (Blastula:1k-cell, RT-PCR) PMID:24967841; 16 more
- sar1ab: (Hatching:Long-pec, RNA in situ) PMID:25559265; (Larval:Day 4, RNA in situ) PMID:25559265; 6 more
- rnf175: (Gastrula:50%-epiboly, RNA in situ); (Segmentation:10-13 somites, RNA in situ); 32 more
- uhrf1: (Larval:Day 5, western) PMID:21126517; (Pharyngula:Prim-5, RT-PCR) PMID:33465110; 2 more
- trim71: (Hatching:Long-pec, RNA in situ); (Pharyngula:Prim-5, RT-PCR) PMID:24516585; 37 more
- atp1a1a.2: (Larval:Protruding-mouth, RT-PCR) PMID:18799547
- tle3b: (Blastula:1k-cell, RT-PCR) PMID:32702011
- gstt1b: (Adult, RT-PCR) PMID:16882884; (Larval:Day 4, mass spec) PMID:29361160; 3 more
- tsr2: (Pharyngula:Prim-5, RNA in situ); (Cleavage:4-cell, RNA in situ); 32 more
- syn2a: (Gastrula:Shield, RT-PCR) PMID:25239370; (Pharyngula:High-pec, RT-PCR) PMID:25239370; 23 more
- glis3: (Gastrula:Shield, RT-PCR) PMID:30555422; (Larval:Protruding-mouth, RT-PCR) PMID:26963759; 28 more
- f3a: (Pharyngula:Prim-5, RT-PCR) PMID:35386206; (Segmentation:10-13 somites, RT-PCR) PMID:35386206; 27 more
- gnao1b: (Larval:Day 5, RT-PCR) PMID:34083748; (Hatching:Long-pec, RT-PCR) PMID:34083748; 4 more
- nccrp1: (Pharyngula:Prim-5, RT-PCR) PMID:36291730
- sack1fa: (Cleavage:64-cell, RT-PCR) PMID:39437839; (Segmentation:14-19 somites, RT-PCR) PMID:39437839; 5 more
- ubl5: (Cleavage:4-cell, RNA in situ); (Gastrula:75%-epiboly, RNA in situ); 32 more
- ip6k2a: (Gastrula:Bud, RNA in situ) PMID:20980661; (Cleavage:8-cell, RNA in situ) PMID:20980661; 3 more
- zgc:112185: (Segmentation:1-4 somites, RNA in situ); (Gastrula:50%-epiboly, RNA in situ); 32 more
- cldnk: (Larval:Day 5, RT-PCR) PMID:33986646
- agps: (Pharyngula:High-pec, RT-PCR) PMID:24552713; (Pharyngula:Prim-15, RT-PCR) PMID:24552713; 5 more
- scinlb: (Blastula:1k-cell, RT-PCR) PMID:19681161
- fgf8a: (Hatching:Pec-fin, RT-PCR) PMID:9609821; (Segmentation:14-19 somites, RNA in situ) PMID:33154036; 68 more
- sult3st1: (Larval:Days 7-13, RT-PCR) PMID:18644423; (Zygote:1-cell, RT-PCR) PMID:18644423; 13 more
- marchf6: (Cleavage:64-cell, RNA in situ); (Segmentation:10-13 somites, RNA in situ); 32 more
- nampt2: (Segmentation:20-25 somites, RNA in situ); (Gastrula:Shield, RNA in situ); 32 more
- dhx8: (Gastrula:75%-epiboly, RNA in situ); (Gastrula:75%-epiboly, RNA in situ) PMID:22411201; 58 more
- isl2a: (Larval:Day 6, RT-PCR) PMID:37686337; (Hatching:Long-pec, RT-PCR) PMID:27143125; 6 more
- prmt9: (Blastula:Sphere, RNA in situ) PMID:41260215
- ca7: (Blastula:128-cell, RT-PCR) PMID:17490614; (Blastula:Sphere, RT-PCR) PMID:17490614
- trpm1a: (Adult, RT-PCR) PMID:23943873
- htr1d: (Larval:Day 5, RT-PCR) PMID:26822114
- hapln1a: (Segmentation:5-9 somites, RT-PCR) PMID:19267601; (Segmentation:20-25 somites, RT-PCR) PMID:19267601; 2 more
- pak4: (Blastula:Dome, RT-PCR) PMID:23032194; (Blastula:High, western) PMID:23032194; 45 more
- hmcn2: (Pharyngula:Prim-25, RNA in situ); (Pharyngula:Prim-15, RNA in situ); 2 more
- mhc1zea (major histocompatibility complex class I ZEA): (Adult, RT-PCR) PMID:24287892
- wbp1: (Blastula:Oblong, RNA in situ); (Segmentation:10-13 somites, RNA in situ); 32 more
- sos2: (Pharyngula:Prim-5, RNA in situ) PMID:27920155; (Larval:Protruding-mouth, RNA in situ) PMID:27920155; 3 more
- mt-ta: (Pharyngula:Prim-5, expression assay) PMID:29486245
- pik3r3b: (Blastula:Dome, RT-PCR) PMID:17703193; (Larval:Day 5, RT-PCR) PMID:40049660
- nptx2a: (Larval:Day 6, RT-PCR) PMID:25466900
- adra1bb: (Pharyngula:High-pec, RNA in situ); (Gastrula:50%-epiboly, RNA in situ); 15 more
- tardbpb: (Segmentation:26+ somites, RT-PCR) PMID:17984093; (Larval:Day 4, RT-PCR) PMID:17984093; 76 more
- tet2: (Pharyngula:High-pec, expression assay) PMID:22419071; (Hatching:Pec-fin, expression assay) PMID:22419071; 35 more
- nfe2l2a: (Segmentation:10-13 somites, RT-PCR) PMID:22174413; (Segmentation:10-13 somites, RT-PCR) PMID:24298298; 60 more
- syne2a: (Gastrula:Bud, RT-PCR) PMID:34222245; (Hatching:Long-pec, RT-PCR) PMID:17785424; 1 more
- poli: (Cleavage:64-cell, RNA in situ); (Blastula:30%-epiboly, RNA in situ); 32 more
- zgc:92275: (Zygote:1-cell, RNA in situ); (Segmentation:10-13 somites, RNA in situ); 32 more
- cgnb: (Blastula:Oblong, RNA in situ) PMID:35600071
- grna.2: (Segmentation:10-13 somites, RNA in situ); (Larval:Day 4, RT-PCR) PMID:16277664; 40 more
- tbc1d24: (Cleavage:64-cell, RNA in situ); (Cleavage:32-cell, RNA in situ); 44 more
- mhc1zaa: (Adult, RT-PCR) PMID:24287892
- sox6: (Hatching:Long-pec, RT-PCR) PMID:27880909; (Pharyngula:Prim-5, RT-PCR) PMID:27880909; 1 more
- slc44a4: (Blastula:512-cell, RT-PCR) PMID:28013291; (Cleavage:4-cell, RT-PCR) PMID:28013291; 34 more
- ccl34a.4: (Pharyngula:Prim-25, RT-PCR) PMID:23261506; (Larval:Protruding-mouth, RT-PCR) PMID:29572872; 1 more
- gamt: (Larval:Day 5, RNA-seq) PMID:40649845
- prkcz (protein kinase C, zeta): (Larval:Days 7-13, western) PMID:17403595
- angptl4: (Pharyngula:Prim-5, RNA in situ) PMID:22479192; (Larval:Day 5, RT-PCR) PMID:40790300
- col5a1: (Pharyngula:Prim-5, RNA in situ) PMID:33104690; (Gastrula:75%-epiboly, expression assay) PMID:26256560; 55 more
- pop4: (Gastrula:50%-epiboly, RNA in situ); (Blastula:High, RNA in situ); 32 more
- ppp2r2bb: (Segmentation:20-25 somites, RNA in situ); (Blastula:30%-epiboly, RNA in situ); 32 more
- txn2: (Cleavage:8-cell, RNA in situ); (Blastula:128-cell, RNA in situ); 32 more
- uros: (Blastula:Sphere, RNA in situ) PMID:17364814; (Blastula:1k-cell, RNA in situ) PMID:17364814; 26 more
- anxa5a: (Larval:Day 5, RNA-seq) PMID:32455839
- zgc:162025: (Blastula:1k-cell, RNA in situ); (Segmentation:1-4 somites, RNA in situ); 32 more
- pcdh15a (protocadherin-related 15a): (Larval:Protruding-mouth, western) PMID:28883094; (Pharyngula:Prim-5, RT-PCR) PMID:29604249; 1 more
- ighd: (Larval:Days 21-29, RT-PCR) PMID:25725401; (Larval:Days 14-20, RT-PCR) PMID:25725401; 3 more
- im:7159667: (Pharyngula:Prim-5, RNA in situ); (Segmentation:26+ somites, RNA in situ); 2 more
- exosc9: (Blastula:128-cell, mass spec) PMID:33600438; (Blastula:512-cell, mass spec) PMID:33600438; 1 more
- rbfox3a (RNA binding fox-1 homolog 3a): (Larval:Day 5, RT-PCR) PMID:26952657; (Zygote:1-cell, RT-PCR) PMID:26952657; 5 more
- ctsba (cathepsin Ba): (Pharyngula:Prim-5, RNA in situ) PMID:16680726
- roraa: (Larval:Day 5, RT-PCR) PMID:37107331
- bach1b: (Gastrula:75%-epiboly, RNA in situ); (Hatching:Pec-fin, RNA in situ); 41 more
- chst11: (Cleavage:2-cell, RNA in situ) PMID:25793894
- ppdpfa: (Cleavage:4-cell, RT-PCR) PMID:19067490; (Pharyngula:Prim-15, RT-PCR) PMID:19067490; 35 more
- hcst: (Zygote:1-cell, RT-PCR) PMID:17719728
- btk: (Segmentation:20-25 somites, RNA in situ) PMID:19471023; (Hatching:Long-pec, RNA in situ) PMID:19471023; 2 more
- prkcaa: (Larval:Days 7-13, western) PMID:17403595
- sbno1: (Blastula:30%-epiboly, RNA in situ) PMID:20503374; (Gastrula:90%-epiboly, RNA in situ) PMID:20503374; 2 more
- si:dkey-258f14.3: (Blastula:30%-epiboly, RNA in situ); (Cleavage:16-cell, RNA in situ); 32 more
- pglyrp5: (Segmentation:10-13 somites, RT-PCR) PMID:17296228; (Segmentation:1-4 somites, RT-PCR) PMID:17296228; 38 more
- wnt5b: (Gastrula:Shield, RNA in situ) PMID:20150281; (Pharyngula:Prim-25, RT-PCR) PMID:31114004; 24 more
- cygb2 (cytoglobin 2): (Larval:Protruding-mouth, RT-PCR) PMID:21614507; (Blastula:256-cell, RT-PCR) PMID:21614507; 51 more
- gpr161a: (Pharyngula:Prim-25, RNA in situ) PMID:31884103; (Segmentation:10-13 somites, RNA in situ) PMID:31884103; 11 more
- b4galt7: (Hatching:Long-pec, RT-PCR) PMID:31862401
- sb:cb172: (Gastrula:Shield, RNA in situ); (Gastrula:90%-epiboly, RNA in situ); 4 more
- lactb2: (Gastrula:Shield, RNA in situ); (Blastula:High, RNA in situ); 32 more
- tdg.1: (Blastula:30%-epiboly, RNA in situ); (Segmentation:10-13 somites, RNA in situ); 32 more
- thoc1: (Gastrula:Shield, RNA in situ) PMID:32848183
- ror1: (Gastrula:90%-epiboly, RT-PCR) PMID:30242697; (Pharyngula:Prim-5, RT-PCR) PMID:30242697; 43 more
- dsc2l: (Pharyngula:Prim-5, RT-PCR) PMID:22235774; (Segmentation:14-19 somites, RT-PCR) PMID:22235774; 34 more
- tnni4b.2 (troponin I4b, tandem duplicate 2): (Pharyngula:Prim-25, RT-PCR) PMID:19602390; (Pharyngula:High-pec, RT-PCR) PMID:19602390; 5 more
- slc2a1b: (Blastula:Dome, RT-PCR) PMID:19458281; (Pharyngula:Prim-15, RT-PCR) PMID:19458281; 29 more
- macroh2a1: (Larval:Days 7-13, RT-PCR) PMID:19734898
- nos1apa: (Pharyngula:Prim-5, RT-PCR) PMID:24857694
- nags: (Larval:Protruding-mouth, RT-PCR) PMID:24465614; (Blastula:30%-epiboly, RT-PCR) PMID:24465614; 5 more
- rida: (Larval:Days 7-13, RNA-seq) PMID:41268363; (Larval:Days 7-13, RT-PCR) PMID:41268363
- col17a1b: (Hatching:Pec-fin, RT-PCR) PMID:20670682; (Hatching:Pec-fin, RT-PCR) PMID:21191402; 19 more
- crygm2d8: (Larval:Day 5, RT-PCR) PMID:38311285
- scn4ab: (Hatching:Long-pec, RT-PCR) PMID:21303839
- tor2a: (Blastula:512-cell, RNA in situ); (Cleavage:32-cell, RNA in situ); 32 more
- chchd4a: (Hatching:Long-pec, RT-PCR) PMID:30457989; (Zygote:1-cell, RT-PCR) PMID:30457989; 7 more
- sumo2b: (Gastrula:90%-epiboly, RNA in situ) PMID:19704416; (Blastula:Oblong, RNA in situ) PMID:19704416; 2 more
- cetn3: (Hatching:Pec-fin, RNA in situ); (Segmentation:26+ somites, RNA in situ); 32 more
- cox8b: (Larval:Protruding-mouth, RT-PCR) PMID:40234890; (Larval:Day 5, RT-PCR) PMID:40234890
- zdhhc16a (zDHHC palmitoyltransferase 16a): (Blastula:512-cell, RT-PCR) PMID:27235108; (Blastula:High, RT-PCR) PMID:27235108; 28 more
- rad51b: (Cleavage:64-cell, RT-PCR) PMID:30791195; (Zygote:1-cell, RT-PCR) PMID:30791195; 2 more
- wnt5a: (Gastrula:75%-epiboly, RT-PCR) PMID:16552761; (Blastula:Sphere, RT-PCR) PMID:21911385; 54 more
- vipr1b: (Segmentation:5-9 somites, RT-PCR) PMID:16888233; (Gastrula:Germ-ring, RT-PCR) PMID:16888233; 9 more
- nudt4a: (Pharyngula:High-pec, RNA in situ); (Hatching:Long-pec, RNA in situ); 2 more
- adsl: (Gastrula:75%-epiboly, mass spec) PMID:16412219
- eif4ebp2: (Cleavage:4-cell, RNA in situ); (Pharyngula:Prim-15, RNA in situ); 35 more
- crip2: (Zygote:1-cell, RNA in situ) PMID:24823359; (Gastrula:Shield, RNA in situ) PMID:24823359
- zp2l2: (Hatching:Long-pec, RNA-seq) PMID:35377459
- elovl4b: (Cleavage:16-cell, RT-PCR) PMID:20601113; (Gastrula:90%-epiboly, RT-PCR) PMID:20601113; 38 more
- ift57: (Larval:Day 4, western) PMID:18492793; (Hatching:Pec-fin, RNA in situ); 39 more
- nr2e3: (Pharyngula:High-pec, RT-PCR) PMID:17127102; (Larval:Protruding-mouth, RT-PCR) PMID:17127102; 8 more
- trpm3: (Adult, RT-PCR) PMID:23943873
- stk36 (serine/threonine kinase 36 (fused homolog, Drosophila)): (Gastrula:Shield, RNA in situ) PMID:21145463; (Pharyngula:Prim-5, RNA in situ) PMID:21145463; 8 more
- tfam: (Pharyngula:Prim-5, RT-PCR) PMID:31824944; (Pharyngula:Prim-5, RT-PCR) PMID:22465854; 17 more
- sp5l: (Gastrula:75%-epiboly, RNA in situ) PMID:32702011; (Gastrula:75%-epiboly, RNA in situ) PMID:25371059; 9 more
- gng17: (Segmentation:14-19 somites, RT-PCR) PMID:19786091; (Gastrula:Shield, RT-PCR) PMID:19786091; 12 more
- pcdh2a1: (Blastula:30%-epiboly, RNA in situ); (Cleavage:4-cell, RNA in situ); 32 more
- itpr3: (Cleavage:64-cell, RT-PCR) PMID:17331947
- buc: (Blastula:Sphere, RT-PCR) PMID:19249209; (Blastula:1k-cell, RT-PCR) PMID:19249209; 3 more
- il1rl1: (Pharyngula:Prim-5, RT-PCR) PMID:18495251; (Adult, RT-PCR) PMID:14687934
- dvl2: (Blastula:30%-epiboly, RNA in situ); (Pharyngula:Prim-15, RNA in situ); 36 more
- unc93b1: (Blastula:High, RT-PCR) PMID:24282308; (Pharyngula:Prim-15, RT-PCR) PMID:24282308; 21 more
- supt16h: (Pharyngula:Prim-15, western) PMID:33230303; (Pharyngula:Prim-15, RNA-seq) PMID:33230303
- alk: (Cleavage:64-cell, expression assay) PMID:23234507; (Pharyngula:Prim-25, RT-PCR) PMID:23667670; 40 more
- sardh: (Gastrula:75%-epiboly, mass spec) PMID:16412219
- cbarpb: (Segmentation:10-13 somites, RNA in situ); (Pharyngula:Prim-5, RNA in situ); 16 more
- gstz1: (Larval:Day 5, mass spec) PMID:29361160; (Adult, mass spec) PMID:29361160; 3 more
- eif4enif1: (Gastrula:Shield, RNA in situ); (Segmentation:1-4 somites, RNA in situ); 32 more
- muc2.1: (Larval:Day 5, RT-PCR) PMID:41709118
- socs5a: (Pharyngula:Prim-5, RT-PCR) PMID:39334830
- adcyap1a: (Blastula:Oblong, RT-PCR) PMID:16888233; (Blastula:1k-cell, RT-PCR) PMID:16888233; 37 more
- tp53bp2a: (Pharyngula:Prim-15, RT-PCR) PMID:24362258; (Larval:Day 4, RT-PCR) PMID:24362258; 40 more
- mmp21: (Pharyngula:Prim-15, RT-PCR) PMID:36123719
- trak1b: (Segmentation:26+ somites, RT-PCR) PMID:25139857
- il6st: (Larval:Days 21-29, RT-PCR) PMID:22107841; (Larval:Days 7-13, RT-PCR) PMID:32467235; 44 more
- egln1a: (Gastrula:90%-epiboly, RT-PCR) PMID:38492922; (Segmentation:14-19 somites, RT-PCR) PMID:38492922; 7 more
- pif1 (PIF1 5'-to-3' DNA helicase homolog (S. cerevisiae)): (Pharyngula:Prim-5, RT-PCR) PMID:19278998
- gpr35b: (Larval:Day 5, RT-PCR) PMID:32755573; (Larval:Day 4, RT-PCR) PMID:32755573
- cxcl12b: (Gastrula:75%-epiboly, RT-PCR) PMID:29952749; (Larval:Protruding-mouth, RT-PCR) PMID:41393511
- ptprn2: (Pharyngula:Prim-5, RT-PCR) PMID:16999953
- dre-mir-722: (Hatching:Long-pec, RT-PCR) PMID:26961822
- glrba: (Cleavage:64-cell, RT-PCR) PMID:31048868; (Cleavage:64-cell, RT-PCR) PMID:30323738; 81 more
- nkx2.7: (Pharyngula:Prim-5, RT-PCR) PMID:28109039; (Pharyngula:Prim-5, RT-PCR) PMID:18718462
- zgc:153738: (Segmentation:26+ somites, RT-PCR) PMID:25139857
- gid8b: (Blastula:30%-epiboly, RT-PCR) PMID:28829046; (Segmentation:14-19 somites, RT-PCR) PMID:28829046; 40 more
- xgb: (Gastrula:Bud, RT-PCR) PMID:27407144; (Gastrula:Bud, RT-PCR) PMID:21614507; 73 more
- nr2f1b (nuclear receptor subfamily 2, group F, member 1b): (Larval:Protruding-mouth, RT-PCR) PMID:40481608; (Pharyngula:Prim-5, RT-PCR) PMID:26572615
- im:7152662 (im:7152662): (Cleavage:4-cell, RNA in situ); (Blastula:Dome, RNA in situ); 32 more
- strn3: (Larval:Protruding-mouth, RNA in situ) PMID:35737712
- rpl23: (Cleavage:2-cell, RNA in situ); (Blastula:Sphere, RNA in situ); 32 more
- henmt1: (Blastula:1k-cell, RNA in situ); (Segmentation:5-9 somites, RNA in situ); 32 more
- hspb8: (Larval:Day 5, RT-PCR) PMID:17888590; (Larval:Day 4, RT-PCR) PMID:17888590; 12 more
- dre-let-7b: (Blastula:30%-epiboly, RT-PCR) PMID:24516585
- utp15: (Gastrula:90%-epiboly, RNA in situ); (Segmentation:26+ somites, RNA in situ); 32 more
- ptbp2a: (Segmentation:14-19 somites, RNA in situ); (Pharyngula:Prim-25, RNA in situ); 32 more
- alg8 (ALG8 alpha-1,3-glucosyltransferase): (Pharyngula:Prim-5, RNA in situ); (Blastula:128-cell, RNA in situ); 32 more
- pomgnt1: (Zygote:1-cell, RT-PCR) PMID:18632251; (Gastrula:75%-epiboly, RT-PCR) PMID:18632251; 18 more
- zc3h3: (Cleavage:16-cell, RNA in situ); (Hatching:Long-pec, RNA in situ); 32 more
- ddx47: (Gastrula:Bud, RNA in situ); (Pharyngula:High-pec, RNA in situ); 32 more
- znfl1c: (Blastula:30%-epiboly, RNA in situ) PMID:28623229; (Gastrula:50%-epiboly, RNA in situ) PMID:28623229; 1 more
- runx1: (Pharyngula:Prim-15, RNA-seq) PMID:32832870; (Gastrula:50%-epiboly, RT-PCR) PMID:18927441; 107 more
- coq6: (Pharyngula:Prim-5, RT-PCR) PMID:21540551
- tpm1: (Hatching:Long-pec, western) PMID:28642470
- nap1l1: (Segmentation:5-9 somites, RNA in situ) PMID:31669493; (Segmentation:5-9 somites, RNA in situ); 4 more
- palb2: (Zygote:1-cell, RNA in situ) PMID:19101574; (Gastrula:Bud, RNA in situ) PMID:19101574; 7 more
- hoxb4a: (Segmentation:14-19 somites, RT-PCR) PMID:18167555; (Segmentation:10-13 somites, RNA in situ) PMID:21784840; 16 more
- rcan2: (Juvenile:Days 45-89, RT-PCR) PMID:29643119
- acsl5 (acyl-CoA synthetase long chain family member 5): (Segmentation:20-25 somites, RNA in situ); (Blastula:256-cell, RNA in situ); 35 more
- sh3gl1a: (Blastula:Sphere, RNA in situ) PMID:18413315; (Cleavage:2-cell, RNA in situ) PMID:18413315
- plxnb2a.1: (Pharyngula:Prim-5, RNA in situ) PMID:19422817
- dio3b: (Segmentation:5-9 somites, RT-PCR) PMID:24467742; (Larval:Day 4, RT-PCR) PMID:30448381; 30 more
